Organism: Homo sapiens
Source: Orphanet rare diseases and associated genes

Associated genes (1):
- PLP1 (proteolipid protein 1): disease-causing germline mutation(s), PMID:20301361

Disease: Spastic paraplegia type 2
A rare, X-linked leukodystrophy characterized primarily by spastic gait and autonomic dysfunction. When additional central nervous system (CNS) signs, such as intellectual deficit, ataxia, or extrapyramidal signs, are present, the syndrome is referred to as complicated SPG.
Identifier: ORPHA:99015
Parent terms: is a Leukodystrophy; is a Pure or complex X-linked spastic paraplegia; is a Syndromic hereditary optic neuropathy
